Organism: Dictyostelium discoideum
Source: Gene Ontology annotations
Aspect: molecular function
Evidence codes: IEA electronic annotation

Genes annotated directly (1):
- DDB_G0281737 (hypothetical protein): enables, IEA

GO term: inositol-1,3,4,6-tetrakisphosphate 5-kinase activity
Catalysis of the reaction: 1D-myo-inositol 1,3,4,6-tetrakisphosphate + ATP = 1D-myo-inositol 1,3,4,5,6-pentakisphosphate + ADP + H+.
Identifier: GO:0047326
Synonyms: inositol 1,3,4,6-tetrakisphosphate 5-kinase activity
Parent terms: is a inositol tetrakisphosphate kinase activity
